Structure: lobule simplex
Species: Mus musculus
Database: Alliance of Genome Resources curated wild-type expression
Identifier: EMAPA:37401
Parent terms: is a cerebellum hemisphere lobule
Aspect: anatomical structure

Genes expressed here (3):
- Pcdh10 (protocadherin 10): (TS28, knock-in reporter) PMID:28542916
- Acp2 (acid phosphatase 2, lysosomal): (TS28, immunohistochemistry) PMID:23780826
- Aldoc (aldolase C, fructose-bisphosphate): (TS28, immunohistochemistry) PMID:23780826
